ZBTB34 (Homo sapiens): relations recorded in curated interaction databases

ZBTB34 interacts with ABTB2 (BioGRID) [PMID 33961781]; B2M (IntAct) [PMID 28169297]; BACH2 (IntAct/BioGRID) [PMID 32296183, 33961781]; BTRC (BioGRID) [PMID 33961781]; CHEK1 (BioGRID) [PMID 33961781]; FBLN5 (BioGRID) [PMID 33961781]; FBXW11 (BioGRID) [PMID 33961781]; FOXC2 (IntAct/BioGRID) [PMID 25609649]; FOXE1 (IntAct/BioGRID) [PMID 25609649]; FOXJ2 (IntAct/BioGRID) [PMID 25609649]; FOXN3 (IntAct/BioGRID) [PMID 28514442, 33961781]; FOXP3 (IntAct/BioGRID) [PMID 25609649]; KLHL21 (BioGRID) [PMID 33961781]; KLHL22 (IntAct/BioGRID) [PMID 28514442]; KLHL24 (BioGRID) [PMID 33961781]; KPNA1 (IntAct) [PMID 37650557]; KPNA2 (IntAct) [PMID 37650557]; KPNA3 (IntAct) [PMID 37650557]; KPNA4 (IntAct) [PMID 37650557]; KPNA6 (IntAct) [PMID 37650557]; KPNB1 (IntAct) [PMID 37650557]; L3MBTL1 (IntAct/BioGRID) [PMID 28514442]; MAFG (BioGRID) [PMID 33961781]; NACC2 (BioGRID) [PMID 33961781]; PIAS4 (IntAct/BioGRID) [PMID 32296183].
ZBTB34 interacts with RNF4 (IntAct/BioGRID) [PMID 32296183]; TDRKH (IntAct/BioGRID) [PMID 32296183, 33961781]; TH (IntAct/BioGRID) [PMID 28514442, 33961781]; ZBTB24 (BioGRID) [PMID 33961781]; ZBTB26 (IntAct/BioGRID) [PMID 32296183]; ZBTB37 (BioGRID) [PMID 33961781]; ZBTB9 (BioGRID) [PMID 33961781]; ZNF496 (BioGRID) [PMID 33961781]; ZNF579 (BioGRID) [PMID 33961781].